(R)- Roscovitine
Homo sapiens, Harmonizome dataset LINCS KinomeScan Kinase Inhibitor Targets

Set type: small molecule
Association: kinase-small molecule associations by percent inhibition of kinase by small molecule
Measurement: chemical bioactivity

Genes (10):
- CSNK1E (casein kinase 1 epsilon)
- DYRK1B (dual specificity tyrosine phosphorylation regulated kinase 1B)
- CDK7 (cyclin dependent kinase 7)
- CSNK1D (casein kinase 1 delta)
- CLK2 (CDC like kinase 2)
- CSNK1A1L (casein kinase 1 alpha 1 like)
- HIPK1 (homeodomain interacting protein kinase 1)
- HIPK4 (homeodomain interacting protein kinase 4)
- CLK1 (CDC like kinase 1)
- TTK (TTK protein kinase)
